GO term: dihydrolipoyllysine-residue acetyltransferase activity
Species: Pseudomonas aeruginosa PAO1
Database: Gene Ontology annotations
Description: Catalysis of the reaction: N(6)-[(R)-dihydrolipoyl]-L-lysyl-[protein] + acetyl-CoA = N(6)-[(R)-S(8)-acetyldihydrolipoyl]-L-lysyl-[protein] + CoA.
Identifier: GO:0004742
Synonyms: dihydrolipoamide S-acetyltransferase activity
Parent terms: is a S-acetyltransferase activity; is a catalytic activity, acting on a protein
Aspect: molecular function
Evidence codes: IBA biological aspect of ancestor; IEA electronic annotation

Genes annotated directly (1):
- aceF (dihydrolipoamide acetyltransferase): enables, IEA; IBA
